ZNF225 human tf ARCHS4 coexpression
Homo sapiens, Enrichr library ARCHS4 TFs Coexp

Set type: genes whose expression correlates most with the named gene across public RNA-seq samples
Resource: http://amp.pharm.mssm.edu/archs4

Genes (299):
ABCC9, AC012454.4, AC073065.3, AC110926.4, AC111200.2, ADAMTS4, ADAMTSL3, AGO3, AL354828.2, ALG14, ANKRD62, AP006285.1, AP006285.2, AP1M1, AP4S1, APOOL, ASPA, ATP1A4, BCAS4, BTBD9, C15orf40, C2CD3, C2orf81, C2orf92, C4orf36,
C5AR2, CA5A, CACNA1A, CARD14, CCDC122, CCDC38, CCDC62, CCNB3P1, CDHR4, CDKL5, CEACAM22P, CENPK, CENPL, CFAP97D1, CHRNA7, CHST12, CHST6, CIR1P1, CLN3, CMB9-22P13.1, CMC2, CNKSR3, CNOT7, COX6B2, CRYBB2P1,
CTD-2245F17.3, CTD-2521M24.4, CYB5R5, CYP46A1, CYSLTR1, DAPK2, DISP2, DLEU1, DMAC2L, EBPL, EFCAB11, EFCAB12, ELOCP33, ERCC4, FAM110D, FAM177A1, FAM221A, FAM9B, FAR2P3, FBXL18, FBXO27, FBXO43, FBXO48, FCAR, FGF22,
FNBP1P1, FOXL2NB, FRMPD1, FUT2, GALR1, GEMIN6, GNB5, GNRHR2, GPR155, GPR82, GRM6, GTF2IRD2, HAP1, HCAR1, HELB, HERC2P5, HERC2P8, HFE, HINFP, HMGB1P39, HNRNPA1P54, HSP90AB7P, HSPA4L, HTR3E, HYKK,
HYPK, IDO2, IGHVII-23-1, IHO1, ING5, INSC, IZUMO2, KAT7, KB-1980E6.2, KCNG4, KCNH6, KCTD19, KIN, KIR3DX1, KPNA5, L2HGDH, LCTL, LIPC, LRRC57, LRTOMT, LSM8, LYPD5, LYRM4, MACROD2, MCF2L2,
MED15P9, METTL2B, MGAT4C, MGC2752, MPLKIP, MPV17L, MRE11P1, MSX1, MTCO1P17, MTND2P12, MTO1, MTPAP, MYCBPAP, MYLK3, NAALADL2, NICN1, NKAP, NMNAT1, NOL9, NPFFR1, NSRP1, NUBPL, NUGGC, OLA1P2, OLA1P3,
OPA3, OPHN1, OR7D2, OR7E125P, OR7E94P, ORAI2, ORC4, OXA1L, PCBD2, PCDHB13, PCDHGA6, PDE12, PDE4C, PEX26, PGBD4, PKD1L2, PLEKHD1, PLIN5, PMPCAP1, PODNL1, PPP5D1P, PRKAB1, PSPN, PXMP4, RAD51D,
RASGRP3, RASSF9, RILPL1, RNF212, RP1-274L7.4, RP1-34L19.1, RP11-1016B18.1, RP11-10G12.2, RP11-1348G14.1, RP11-153I24.5, RP11-229P13.2, RP11-270M14.1, RP11-286N22.8, RP11-2I17.1, RP11-307A17.2, RP11-331G2.6, RP11-339B9.1, RP11-346I3.2, RP11-400G3.3, RP11-484L7.2, RP11-507M3.1, RP11-566K19.12, RP11-570L14.1, RP11-586D19.1, RP11-722G7.1,
RP5-1000K24.2, RPF2P1, RPL21P122, RPP14, RPS6KA5, SBF2, SCAND2P, SCIMP, SDCCAG8, SENP7, SH2D3A, SHE, SHISA9, SLC14A2, SLC19A4P, SLC25A16, SLC35E3, SLC36A2, SLC60A2, SMIM31, SPACA6, SPDYE14, SPINK9, SPIRE2, SPRYD4,
SULT1C2, TBC1D8B, TCEANC2, TCF23, TLCD2, TMC7, TMEM105, TMEM116, TMEM192, TMEM212, TMEM213, TMEM266, TOGARAM2, TPTE2P3, TRIM72, TRIM73, TSLIG3C, TSPAN10, TTC6, UQCC3, USHBP1, USP8, VENTX, VIT, WDPCP,
WDR12, WNT9B, XXBAC-BCX105G6.12, YIPF4, YWHAQP5, ZBTB20, ZBTB25, ZBTB8A, ZBTB8B, ZKSCAN3, ZNF101, ZNF154, ZNF157, ZNF169, ZNF26, ZNF264, ZNF268, ZNF283, ZNF320, ZNF382, ZNF383, ZNF431, ZNF445, ZNF506, ZNF556,
ZNF562, ZNF567, ZNF605, ZNF620, ZNF639, ZNF665, ZNF674, ZNF70, ZNF713, ZNF716, ZNF726, ZNF766, ZNF774, ZNF785, ZNF788P, ZNF791, ZNF793, ZNF8, ZNF814, ZNF829, ZNF844, ZNF850, ZNF891, ZNF99
